# neuronal ceroid lipofuscinosis 5

Organism: Mus musculus
Source: Rat Genome Database disease ontology annotations
Evidence codes: IAGP association of genotype and phenotype; ISO sequence orthology

A neuronal ceroid lipofuscinosis that is characterized by lipopigment patterns with mixed combinations of 'granular,' 'curvilinear,' and 'fingerprint' profiles, progressive dementia, seizures, and progressive visual failure and has material basis in homozygous or compound heterozygous mutation in the CLN5 gene on chromosome 13q22.

Genes annotated directly (1):
- Cln5 (ceroid-lipofuscinosis, neuronal 5): IAGP from MouseDO; ISO from CTD; ISO from OMIM; 1 more

Identifier: DOID:0110728
Synonyms: CLN5; CLN5-RELATED DISORDER; neuronal ceroid lipofuscinosis 5, variable age at onset; neuronal ceroid lipofuscinosis 5 variable age of onset
Parent terms: is a autosomal recessive disease; is a neuronal ceroid lipofuscinosis
